FOXO6 (forkhead box O6)
Homo sapiens, ChEA3, ARCHS4 co-expression library

Content: the 300 genes whose expression follows the factor's most closely across public RNA-seq samples

Co-expressed genes (300):
FAM187B, PRR30, CCDC188, GARIN5B, ACTRT2, GOLGA6L7, SPATA3, PCSK4, GARIN6, TBC1D28, HOMER2P2, DNAJB8, RNF151, GOLGA6L2, SPPL2C, TRIM42, GOLGA6L10, SPATA31A3, GOLGA6L22, H1-7, SPATA31A1, PRM3, KIF2B, ACTL7B, GOLGA6D,
CFAP144P1, TSSK2, TXNDC2, GOLGA6L3P, SMCP, GOLGA6L5P, CCDC185, NRARP, GARIN3, TPPP2, SPATA31D5P, ADAM6, DUSP21, EVX2, SPATA31D1, SPATA31F1, GOLGA6B, SRRM5, GOLGA6L6, HOMER2P1, GARIN1B, GTF2IP20, PRM2, TBC1D3P1, RNASEH1P2,
GTF2IP12, PRR36, TBC1D3P2, SPATA31C2, STPG3, MEX3B, NPIPB4, ACSBG2, SLC25A1P3, TBC1D3B, SPATA31E1, TMEM191C, GOLGA6L17P, GOLGA2P6, SPATA31F2P, OR2H1, UBQLNL, UBQLN3, RTP5, ETNK2, TMEM191A, AP2A1, CABS1, CCDC54, HCN4,
PFN3, LELP1, NUP210P1, PPP1R2C, BPIFA3, SPATA32, ODF1, ACTL9, TMEM191B, SPATA31A5, TMCO5B, MROH5, IGSF9, SLFNL1, FSCB, VN1R32P, SPANXN5, TBC1D3G, MEX3D, TCP11, ACTRT1, CCDC196, GARIN4, TMEM63B, SUN5,
CCDC63, SPATA31D3, SMKR1, TNP1, CIMAP1D, TSSK1B, OR7E104P, LMNTD2, UBL4B, AKAP1, CST8, FNDC8, AKAP4, SPATA31C1, GOLGA6C, ELOA2, NUMBL, TBC1D3F, H1-9P, ATN1, OR7E156P, SPZ1, TBC1D26, NPIPB6, ZC3H18,
ZBTB47, GIGYF2, SP6, TTLL8, PRR12, NSUN4, PTMS, FNDC11, ZNF646, OR11K1P, DRICH1, PAGE3, TSSK6, ANKRD13B, RERE, CALR3, DAG1, PRRC2A, ARHGAP35, NHSL3, ARL2BPP3, PRSS37, PTPRF, GARIN2, ZNF628,
MYH7B, FBRS, LRRC37A6P, SCRIB, SLC6A10P, MS4A14, PTK7, SORBS3, MAST2, KCNH6, BCL9L, PELP1, FAM238B, CDC42BPG, NCOR2, PIK3R2, PHF2, PRM1, PGK2, PDSS1P2, DNAAF3, TNRC18, CBX8, C1QL4, SOX12,
FOXP4, FBXL19, GTSF1L, ERVV-2, CARM1, ZCCHC13, LHX3, DVL3, ZMIZ2, LRRIQ4, ZDHHC19, FUNDC2P2, LSM14B, PTOV1, AKT1S1, PROCA1, CIC, LRTM3, TESK1, CAMSAP3, SPANXN1, CDH24, NEFHP1, PRNT, TPD52L3,
SPATA31A6, EEF1A2, GPR137, HLA-F, NACC1, RANGAP1, LRFN4, HSPA1L, OR6X1, HNRNPUL1, STK32C, ADGRL1, CLK2P1, PPDPF, SF3A2, MAZ, CIMIP4, SLC9A1, INTS1, LZTS2, BRPF3, TEKT5, ST6GALNAC2, ERF, EVX1,
NT5DC4, SCAF1, RECQL4, RAI1, PRRC2B, SLC2A4RG, TSKS, CACNA1H, DLX4, HCFC1, CTAGE1, GOLGA8F, SREBF1, AXDND1, HNRNPLP2, GLIS2, FBRSL1, DNAJC4, SPTBN2, HMGB4, KCNH3, DRGX, INPPL1, RABL6, RBBP8NL,
CCDC9, UBE2DNL, PPFIA3, STRN4, NPIPB7, NLGN2, GIT1, REXO1, RGS22, CBY2, MTA1, SACK1H, YBX2, DNAJB3P, EIF4G1, FBXO39, TEX38, CEP170B, SPATC1, TP53TG3HP, CELSR3, CTXN1, TBX1, BOD1L2, GSE1,
EIF4BP8, CCDC187, ZMYND15, DLX3, MROH7, ASPDH, PTPN23, HDAC11, VCY, VCY1B, TMEM132A, ELFN2, RPL31P57, PAK4, FAM171A2, NXPH4, CHERP, SREBF2, TBC1D3H, ARHGAP39, GOLGA6A, GOLGA8K, SYNGAP1, DYRK1B, TRMT5
